microRNA set: TNFAIP1
Species: Homo sapiens
Database: miEAA, NPInter mature

microRNAs (6):
hsa-miR-2115-3p, hsa-miR-590-3p, hsa-miR-3148, hsa-miR-621, hsa-miR-539-5p, hsa-miR-582-3p
